Organism: Rattus norvegicus
Source: miRDB v6.0
Method: targets predicted by MirTarget, scored from 50 to 100; a score above 80 is most likely real

Predicted targets, score 80 to 90 (13):
- Zcchc2 (zinc finger CCHC-type containing 2)
- Romo1 (reactive oxygen species modulator 1)
- Ube2i (ubiquitin-conjugating enzyme E2I)
- Cacnb2 (calcium voltage-gated channel auxiliary subunit beta 2)
- Parp14 (poly (ADP-ribose) polymerase family, member 14)
- Magea13 (MAGE family member A13)
- Tex47 (testis expressed 47)
- Fdx1 (ferredoxin 1)
- Thoc2 (THO complex subunit 2)
- Lpin2 (lipin 2)
- Dgki (diacylglycerol kinase, iota)
- Akirin2 (akirin 2)
- Fnbp4 (formin binding protein 4)

Predicted targets, score 90 to 100 (8):
Api5, Btbd1, Clk1, Cln5, Rnf138, Slc7a8, Smarcad1, Ythdf3

microRNA: rno-miR-873-3p
